Disease: Glucose-6-phosphate transport defect
Species: Homo sapiens
Database: DisGeNET, all sources
UMLS: C0268146
Class: Disease or Syndrome

Score 0.3 or more (2):
SLC37A4, RMRP

Score 0.1 to 0.3 (2):
- G6PC1 (glucose-6-phosphatase catalytic subunit 1)
- TRAPPC4 (trafficking protein particle complex subunit 4)

Score below 0.1, mostly text-mined (5):
CSF3, G6PC3, ALB, DECR1, HIF1A
